Set: PMC6915789-41467 2019 13360 MOESM5 ESM.xls-homodirection Translation up-Gene Symbol
Species: Homo sapiens
Database: Enrichr library Rummagene signatures
Study: PMC6915789
Set type: gene sets mined from supplementary tables of open-access papers
Resource: https://rummagene.com/

Labelled up (49):
AGL, ANK2, ANK3, ANKRD50, ARID5B, BPTF, CAT, CCSER2, CLIC4, CREBBP, DCAF10, DCTN4, DNAJB4, DOCK1, ELF1, FMN1, GOLGB1, GOLIM4, KMT2C, LAMB2, MAP4K3, MARCKS, MBNL2, MED13L, MFSD6,
MYCBP2, NAV1, NAV2, NCOA2, NCOA6, PIK3R1, PLEKHG1, PTPN13, RAB26, SEMA6A, SKIL, SOS1, SPG11, SPTBN1, STAU2, STYX, TANC2, TCF4, TTC3, VEZF1, VPS13D, ZNF608, ZNF652, ZNF827
